Organism: Caenorhabditis elegans
Source: WormEnrichr library KEGG 2019
Set type: genes taking part in a curated pathway

Genes (20):
- aldo-1 (Fructose-bisphosphate aldolase 1)
- aldo-2 (Fructose-bisphosphate aldolase 2)
- C13B9.2 (glycerate kinase type-2 family protein)
- F07A11.5 (Ribokinase)
- F08F8.7 (Ribulose-phosphate 3-epimerase)
- F09E5.3 (Putative deoxyribose-phosphate aldolase)
- F26D11.1 (Gluconokinase)
- fbp-1 (Fructose-1,6-bisphosphatase isozyme 2)
- gpi-1 (Glucose-6-phosphate isomerase)
- gspd-1 (Glucose-6-phosphate 1-dehydrogenase)
- pfk-1.1 (ATP-dependent 6-phosphofructokinase 1)
- pfk-1.2 (ATP-dependent 6-phosphofructokinase 2)
- pgm-1 (phosphoglucomutase (alpha-D-glucose-1,6-bisphosphate-dependent))
- pgm-2 (PGM_PMM_I domain-containing protein;Phosphoglucomutase-2)
- prps-1 (ribose-phosphate diphosphokinase)
- rpia-1 (Probable-ribose 5-phosphate isomerase)
- T25B9.9 (6-phosphogluconate dehydrogenase, decarboxylating)
- tald-1 (Transaldolase)
- tkt-1 (transketolase)
- Y57G11C.3 (Putative 6-phosphogluconolactonase)

Gene set: Pentose phosphate pathway
